Organism: Homo sapiens
Source: Harmonizome dataset CCLE Cell Line Gene Expression Profiles
Set type: cell line
Association: gene-cell line associations by differential expression of gene across cell lines
Measurement: gene expression by microarray

High expression (864):
GUCY1B2, LOC100131347, RARA, FAM238C, HCN3, TRPV1, CLK2, SNX27, PCAT6, RHPN1, KHDC4, KIFC2, RAPGEFL1, RGS11, KIAA1210, LINC00685, PCGF2, ZBTB9, ERMARD, CELSR3, MED24, RALGAPB, PPP3CA-DT, ANKRD34A, SPACA6,
SYCP2, TTI1, ABCC5, EPS8L1, LOC642852, RSKR, LCMT1, FAM193B, CYTH2, LOC644794, RGL2, FBXL3, TP53I13, LOC148709, MIR29C, CLN5, TMEM184A, NT5C2, MTCL2, SHARPIN, NBEAL2, GALNT6, CAHM, CSF3, IFNW1,
MSL1, PLEKHA6, LENG8, LOC100288152, PCP2, AMIGO3, FBXL20, SNCG, WIPF2, PLXNA3, SLC4A8, RUSC1, ASH1L, THRA, SLC66A3, TFF3, KIF12, AGAP11, PLIN1, DCST2, CATSPER2, MCMDC2, BPIFA4P, HSD17B1, UPK3A,
NUFIP2, SOX13, CASC3, C19orf18, DSN1, ZNF251, MLLT6, NSRP1, PHF12, STK36, MAGI3, SYNE4, TIGD6, ARTN, NEK8, TAOK1, MDM4, ADCY5, GON4L, DOK7, RIIAD1, TMEM63C, IFT122, DHRS13, LOC692247,
ZNF552, GRINA, ENTREP1, CHTF18, SUPT6H, PIAS3, SGCG, ANKRD30B, DSCAM-AS1, KNDC1, RIBC1, ATG16L2, MCM3AP, TMUB2, TELO2, RAP2C, NRBP2, SHPK, IQCE, MUC1, CRABP2, PPP1R3D, CFAP119, DAPK2, LYRM9,
ARHGAP33, GABBR1, PIP4K2B, CCDC7, RELL2, WWC3, PCNT, CAMSAP3, PAK4, RGL3, LOC284379, RHBDF1, ZNF217, KDM5C, ZNF350, SLC50A1, PRR12, PRRT3, FBXO15, TMEM63B, SPTSSB, EIF2D, SPDEF, ZNF710, LRRC46,
CMYA5, KIF16B, ADCY6, SCGB2A2, SLC7A8, ZNF577, SCGB1D2, MZF1, ABCC13, ZIM2, KRT37, PGR, SLC25A18, SRGAP2, TFF1, HPX, CISD3, KCNF1, BLTP2, CFAP44, TRIM62, MAGED2, MRNIP, P2RX2, DRC4,
PSMD3, ZNF500, MIR210HG, TMEM150A, CES4A, CWC25, NR2E3, SLC41A1, TTC39A, NCOA6, ARSA, GNPTG, KCTD13, GSDMB, ERAL1, PIDD1, KRTAP4-3, HECTD2, SNHG11, BAIAP3, CERS2, PRPF40B, CLBA1, ZNF337, LZTR1,
KDM5B, SACK1H, TSNAXIP1, BICDL2, ZNF692, COMMD6, MSS51, MESP2, BBS1, PYGO2, UNC119, HOXC10, RHBG, MUC2, ACOT6, PSMB3, INSYN1, AP4B1, PLXNB2, SS18L1, CRY2, ZSWIM8, DNASE1L2, LOC286437, INPP5J,
CDC6, RECQL4, MRPS21, CUEDC1, KL, ELAC2, TMEM94, KRTCAP2, ZC3H14, BRWD1, GATD1, ZC3H3, LOC100505666, APBB3, IQSEC1, TAF4, TJP3, DKFZP586I1420, CFAP206, ZNF335, PLXNB1, SKP1, LRRN2, BPIFB1, DSCAM,
MUC5B, IFT140, ZNF76, GRIK1-AS2, CACNA1H, CXCL14, ZBTB41, GATA3, TGFB3, TCAP, ACOX2, SPAG5, ZNF83, CTSD, LOC389332, PAN2, SETD4, ZNF175, PYROXD2, EVPL, FAM222B, CRTC2, ODAD3, CPAMD8, POGZ,
VPS45, PPIL2, TP53INP2, ETNK2, PGAP3, SMARCE1, TMEM79, CA12, CFAP74, IL20, INTS3, ZNF587B, HSPB8, SCRIB, SMG7, ZNF665, YPEL3, APOC1P1, ARHGAP44, PP14571, TMEM31, CACNA1I, CPNE3, ACOT4, FOXI1,
RASSF7, ZNF615, COX6C, MAP1LC3A, KLHDC9, CCDC142, ANXA9, HID1, BRAT1, GOLM1, CHRNA10, MTG2, SPEF2, MDGA1, WDR90, AKAP17A, STARD3, KIAA0513, EFCAB6, ATXN7L3, SGSM2, SYT7, ANO8, VPS37C, CLEC3A,
PPM1J, SLC26A11, BPIFB2, LOC171391, HIPK1, SCUBE2, ZNF611, LOC100507520, RABEP2, TESMIN, CFAP43, SELENOO, ABCA4, ZNF652, NOXRED1, DCLRE1B, KATNIP, MAP6D1, LMLN, POMT1, CCDC78, PPP6R2, SPRYD7, DYNC2I1, DOP1B,
SAXO4, PDRG1, ZC3H11A, AMZ1, GOLGA2P5, PEX11A, SLC22A5, FAM217B, STRN4, LHFPL5, CALCOCO2, EPN3, CFAP70, VIPR1, ULK1, CELSR2, GRK4, MALRD1, PVALB, IGSF5, ATP6AP1L, NEAT1, KCTD6, C21orf58, AKAP10,
MMRN2, ZNF514, PIGQ, PIK3C2B, PNMT, CFAP91, GPD1L, CREB3L4, RAB11FIP3, ERVK13-1, INTS4P1, RTL5, CNKSR1, FLJ22184, MAPK15, PTPRU, VSIG10L, NME3, TMEM175, DENND4B, ABAT, MUCL1, DMWD, SSH3, KCNK5,
ZNF404, SRRM2, GDPD3, ZNF563, TBC1D9B, CCT3, D2HGDH, CDK5RAP3, SLC35A1, ANKRD13B, MST1, DCPH1, FCSK, PDE8B, ARSD, ABCA3, ARHGAP39, TMEM80, ZFYVE19, KRT32, ZNF137P, B4GALNT4, TMEM86A, GASK1A, HOXC9,
TOP2A, RAB24, ADAM15, DYNLRB1, EBLN2, LMNTD2, FPR3, UBE2O, BOLA1, PPP3CA, LSS, C5AR2, IGDCC3, ZNF565, PSMA5, TTC21A, SMARCC2, EPS15L1, NELFCD, BAZ2A, MED1, LINC00174, ADCY9, TRIM17, STX16,
NOD2, MSANTD2, CCDC120, EPB41L5, GRB7, ASIC3, LASP1, NUCKS1, DIS3, KLHL22, AFDN-DT, ZFP2, DIO1, PHRF1, SEPTIN12, STARD10, LRRC27, RNF115, RO60, LCN12, ULK2, ABCC11, INPPL1, CDK12, ZBTB2,
ZNF599, SLC25A16, GRHL3, TASOR, CCDC40, DYNLRB2, KCTD12, LIN37, LRRC14, SERHL2, PSG9, MAFG-AS1, C2CD2L, NEURL4, HOXB3, THBS3, FAM174B, ADIRF, RNF123, CCDC191, LOC730236, TSC2, HOMER1, GMEB2, IGF2BP2-AS1,
PLIN5, EMP2, MMEL1, CACNG4, PRSS37, PGAP2, LINC00173, SMG5, RSPH1, PROCA1, TLE6, ORMDL3, HERC1, LOC100507501, PPP1R13B, LTB4R, NECAB3, GAN, SLC5A6, CYFIP1, ELF5, C14orf132, OR2B3, TMEM11, PABPC1L,
CASKIN1, OTOR, KRT24, BCAR4, ANKRD30A, IQCH, EFHD1, GOLGA8A, CFAP298, RORC, MED12, SNRNP70, RBM4B, DPM3, NME5, ESPN, TRPS1, DDR1, LINC02878, CRAT, TEAD3, THSD4, POLI, MIEN1, F7,
YY1AP1, TLR5, ADAR, FBXO46, PYCR3, SHANK2, FGD5, SLC45A1, PILRB, LINC00312, DVL3, SEMA3F, FBRSL1, RET, DHRS7B, SCAP, AIFM3, CTPS2, RBBP8NL, ZNF444, ZNF554, SOWAHA, PI4KA, GNAS, KTN1,
ATXN2, LRRC73, RAB26, CYP2E1, IPO13, ABCC12, NECTIN4, SRARP, E4F1, LINGO1, HEMK1, RFNG, SLC35D4, ITPKC, SRPK3, PGLYRP2, HUWE1, ANKRD23, CCDC170, DEFB129, ULK3, SRCIN1, FER1L4, DHTKD1, ATP6V1C2,
NUP107, LOC100506813, ADAMTS13, KCTD21, ESR1, SCNN1G, NPRL2, YBX2, HSD17B4, THAP7-AS1, LRRC10B, GPAA1, POLE, GOSR1, ZBED6, DSCAML1, CAPN8, KCNK15, GARIN1A, MAN2C1, ABCA2, ZGRF1, PPP1R16A, NR1D1, DAG1,
SNORA72, NOTCH2, ADHFE1, ADIPOR1, PTOV1, PEX11B, ZNF285, CNNM4, OSBPL2, ERGIC1, LINC00307, UCN, IGF1R, DSTYK, CDK16, CYP4Z2P, SEC16A, ZNF446, LOC401052, CNNM2, ABHD15, ZBTB46, PEG3, REEP6, SUSD2,
ACER3, EFNA4, CPSF7, RMDN3, ZNF587, ZNF879, CAMK2B, LOC100507316, ERBB2, ALG12, TUBGCP6, GPATCH8, VPS9D1, RIPPLY3, SCNN1B, BCLAF3, GIGYF1, MGRN1, CDH26, CATSPERG, CCNL2, GDI1, WWP1, CATSPERB, ZBTB7A,
SLC39A11, TSACC, NEIL1, LINC00515, SIRT3, NAT1, RRH, ESRP2, WDTC1, TINCR, UCHL3, CASKIN2, VIRMA, SLC46A1, FANK1, AKT1, WDR27, LOC90834, KCNG1, SYT12, STRADA, ANKS3, PPP1R15B, IFT20, ZNF331,
SNX31, MBD6, CIMAP3, MS4A14, ATP7B, SLC25A35, PRSS8, DNAI1, FREM2, ZNF875, TMEM87B, AP1G2, CATSPERE, SUOX, HDAC11, IQGAP3, PCP4L1, DLEU1, RAB3IP, ENGASE, TFAP2C, CSAD, TTC8, TBC1D10B, VPS26B,
SLC25A28, RAB40A, MSX2, CSNK1A1P1, UVSSA, CLUHP3, NPDC1, LARGE1, ZNF385A, BCAS1, MALAT1, MARVELD3, GATA5, FAM149B1, SLC25A29, SCGB2A1, PROM2, SLC2A10, SLC35E2A, A1BG-AS1, ZNF213, RBM6, AGRN, ARFGAP1, SEC61A2,
MNMIP1, NUMBL, RNF207, RALGAPA1, LINC00597, ZNF682, ZNF528, MED13L, FRS2, ATMIN, AMBP, LMF1, OSR1, SLC2A4RG, GRB14, RAD21-AS1, RAB36, CYRIB, HDAC6, TAAR8, CTBP2, TAF1C, TBC1D30, GFRA2, CCDC125,
AGPAT3, TOP6BL, KIAA0319L, PIP, TOB1, SAXO5, DMPK, ATP13A2, SEMA4G, CEP164, R3HDM2, CERS5, CACNA1D, CDC14C, EPX, CYP2C8, HNRNPU, ATP6V1B1, ZNF239, CLN3, ZNF607, SLX4, THAP7, ARRDC4, TYSND1,
LRP3, SPIN3, RND1, CCDC159, INHA, FNBP4, DNAJC28, SUDS3, FAM110A, CLIC3, INAFM1, GTF3C1, TUBB1, IFT70A, NPIPB15, LOC389906, CGA, HGS, DAGLA, UROS, ZNF605, SNED1, DPM1, IGSF9B, TSGA10,
CIAO3, PPIP5K1, LOC100505715, RABGEF1, IFITM10, PNPLA7, FOXA1, PCP4, CELSR1, CORO1B, IFT43, ZRSR2, RAB1B, FBXL18, MRPL9, FFAR2, ZNF75D, ANKRD13D, PRKCD, MAFK, SRSF5, DGCR11, IYD, RILPL1, GP6,
SHROOM1, TSC22D2, SSTR2, MYRFL, CELF3, FLJ38379, ACBD4, TBR1, CDADC1, PTK6, MTDH, WBP2, COG1, ZNF687

Low expression (561):
MED21, CNOT9, AKIRIN1, DR1, WFDC11, ARPC2, CCT4, KIF2A, ILF2, DUSP11, SMPX, GPN1, PNO1, MKRN7P, MAD2L1BP, PWRN1, MYL6B, BDH2, STOML2, RNASEH1, PSMD7, SMIM12, CLTA, ERCC8, OSBPL7,
GTF3C4, ALYREF, DGUOK, POT1, GPATCH3, TGDS, NTMT1, SELENOF, MASP2, PSMA1, MRPS18C, DNTTIP1, HSPB7, NUP58, HAT1, TWIST2, ZC3HC1, XRN2, SARS1, DERA, EIF1, POLR1D, ING1, SLAMF1, CRIPT,
DOLPP1, UGP2, GTPBP8, TYW3, TSTD2, ZNF277, ATG5, LINC00327, GET3, LAP3, HMGN4, MED27, ZNF622, RNF6, NDUFS6, NUDCD2, HIKESHI, CZIB, ZNF689, WDCP, TNFRSF17, RTCB, TFB2M, ANP32B, NME7,
SPAG16, COPS4, COA8, COA7, CES3, IGFBP1, MDH2, GPN2, HS3ST3B1, EIPR1, OAZ1, CAPZA2, GALNTL5, GTF2B, MORF4L1, SF3B6, RBM34, MRPL37, MFAP1, RBM7, DEFA4, PSMC3, G3BP2, PSME3, WARS2,
MMADHC, NFE2L2, OSTC, LYRM4, NANOS2, LOC100131496, MRPL42, PELO, TTC9B, PHB2, SIVA1, SMG7-AS1, SLC25A26, THOC5, XRCC5, COX7A2L, MRPL51, ZZZ3, ARMC8, ABHD13, C1D, PLEKHA3, PSMB6, CFAP95, RANBP1,
FCN1, SDHB, NFU1, KLHL7, RNF220, COPS3, CISD2, ZCCHC4, GZMB, MRPS10, SH3GLB1, SNIP1, MAT2A, PPP2R3C, MYO18B, IMMT, ZNF207, EXOC4, PCDH8, IGLV3-10, EIF5, NXT1, IRAK2, PSMD8, EXOSC6,
MED28, ANAPC10, RNF145, NR1D2, SZRD1, NRAS, NRBF2, SOS1, CHTF8, SCO1, GSTP1, RAD1, SLC71A1, PPID, LRRC42, GNB1, PRPSAP2, AVPR1A, EIF3G, ACP1, TFDP1, KIF19, CREB1, EN2, MAD2L2,
NOTCH4, CCNDBP1, IPO11, FCF1, CMPK1, CNOT8, BNIP1, ATP5F1B, SLC16A1, PACRGL, MDH1, ALAS2, RPL3, ODC1, M6PR, TBC1D7, DDX52, NOB1, CCT7, GNAI3, SNRPB, SDHAF2, GAR1, CCNB1IP1, CHIC2,
NDUFB5, PCDHB6, C10orf71, UNC80, F10, NAA30, PLB1, CHST9, SLC18A2, RPF1, RPS16, SSBP1, TOMM22, ALKBH7, ADH5, P2RY4, DPH5, RSPO1, TNNI1, CDK8, PRG4, MCFD2, MAIP1, TREX2, NUP88,
VPS25, PEX26, COMMD8, EIF3K, FH, DCUN1D1, ISCU, NUP93, NDUFA9, SRA1, NLRP9, LCLAT1, SEPTIN2, FKBP1A, MRPL44, MRPS35, DSG3, MPND, MRPL33, C9orf85, BCAS2, RPL13P5, PCCB, TMX1, ADSL,
GCGR, BUD31, NDUFAF5, PCDHGB7, CYP11A1, LOC100507480, AANAT, POLE3, MRPS18A, CDC37, DHDDS, BECN1, TIPE2, SERTAD2, PIGY, CHMP4B, MOB1A, RHOA, HINT1, SLC7A11, ABRAXAS1, PSMB7, RCHY1, IWS1, CHAC2,
LIMK1, PDCD10, SLBP, TOR1A, MYL4, RSPO2, EMC8, MIR1-1HG, PF4, ATP6V0D1, ATP5PB, NUDC, RNF19B, DRG1, FARS2, AKIP1, MRPL36, USP1, COL18A1-AS1, TPM4, ITGAE, COG5, TMEM165, PXT1, PRPF18,
GLRX3, BLOC1S6, SENP2, CNBP, SP3, PCBP1, CENPL, OST4, ZNF215, CNTRL, DHX36, SPTLC1, PLCL1, CHGA, CIP2A, ASB3, TSGA10IP, PSMB2, POLR3D, SLC25A12, FBXO7, SFT2D3, LGALS14, SNU13, GPR17,
COX5A, HSD17B11, IDO1, ZFR2, AK5, TADA2A, COL13A1, OR6A2, APCS, SF3A1, TANGO6, MRPL45, TEX26, RRP15, FTL, GON7, PANK2, HMHB1, AQP9, XAGE3, SENP1, KRABD1, MRPL35, KRT33B, TMSB10,
UBXN2A, MAPK6, ODF4, TMEM167B, COPZ1, DNAH2, SPRR2C, SIAH1, PXMP4, C9orf40, SYPL1, PRPF4, ASNSD1, SMIM20, TEX30, FAABTP, SIRAL1, ATF2, MAPK14, NOP10, CUL1, HAUS2, TMEM217, RBM18, GTF3C5,
MSANTD3, MUC12, OOEP, ANO7, SAE1, DAOA-AS1, ZNF775, MRPL30, LIN52, SF3B5, DUSP19, PCID2, HEATR1, MAMDC2, SET, IRAK1, GPATCH11, CIITA, C9orf50, DDX19A, MRPS18B, AGPS, ANGPTL7, ASB2, RBM28,
PENK, ADGRE1, MED18, LOC100130452, BTBD17, JOSD1, DMAC1, PPP1R18, EML4, MED10, LINC00305, STAT1, LOC100132735, COMMD2, MRPL15, PIM1, RPA2, NLRP7, METTL5, NFKB1, GDF11, PTRHD1, PRPH2, FGG, ZDHHC18,
GUF1, DHX8, C20orf144, MAPRE1, SLC26A3, CCNH, EIF5A, ARL2BP, NHEJ1, PDK2, ABHD17B, EXOC8, LOC100506379, CA5A, CHCHD3, GPR6, PRKG2, SNRNP27, CHRNB3, CETP, P4HA3, POU3F2, MEOX1, CISD1, TP53I3,
AIMP2, UBQLN1, EIF6, LIPC, ASCC1, TAP2, RPL13A, YWHAH, SLC25A33, HADHA, SST, P2RX7, ANKS6, ZBTB26, SRR, RPL37A, WDR70, MTMR2, TIGD2, BMP6, CCDC88A, CLIC4, ARSF, HOATZ, ATF1,
ACO2, APOBEC3F, IL4I1, NUP133, TAF1A, EIF2B2, LLPH, LINC01550, AKAP6, GRP, TP53BP2, TIMM17A, LINC00319, RNF4, SUPT7L, LRRC57, GCC1, CLCF1, VPS50, GEMIN2, PPA2, EWSAT1, COPS8, PODN, ASB12,
LSM2, MKLN1, F2RL2, FGB, BMAL2, CYB5B, PLS3, AP5S1, ATF7IP, STK24, STX18, BRK1, GYPA, LYSET, PARP3, TEX101, LIN7C, RABGAP1L, SNORD8, TMEM126A, ZDHHC2, USP39, DAP, CPSF2, CD300LF,
CCL4, ZNF740, FETUB, SAAL1, GOLT1B, TNFRSF4, SKP2, PTGFR, MAPRE2, APOA2, PNPLA5, LAMTOR1, CMA1, DTYMK, DCK, NECAP2, RBX1, POLR2A, RBM48, NAE1, NUP54, MRPL11, AP2B1, CTRL, PROSER3,
TCEAL9, TMPRSS11D, SUB1, LOC100286925, PSMD1, OTULIN, WDR38, MOB3C, RGS5, CTDSP2, LSM6

Gene list: UACC812
disease: ductal carcinoma (Cell Line Ontology, CLO_0009467)
